# Tethered Cord Syndrome

Organism: Homo sapiens
Source: DisGeNET, curated associations
Class: Disease or Syndrome

Associated genes (28):
- NAT2 (N-acetyltransferase 2): score 0.30; CTD; 1 papers
- BHMT (betaine--homocysteine S-methyltransferase): score 0.30; CTD; 1 papers
- CSF2 (colony stimulating factor 2): score 0.30; CTD; 1 papers
- CYP1A2 (cytochrome P450 family 1 subfamily A member 2): score 0.30; CTD; 1 papers
- FOLR1 (folate receptor alpha): score 0.30; CTD; 1 papers
- FOLR2 (folate receptor beta): score 0.30; CTD; 1 papers
- GLI3 (GLI family zinc finger 3): score 0.30; CTD; 1 papers
- IFNG (interferon gamma): score 0.30; CTD; 1 papers
- INS (insulin): score 0.30; CTD; 1 papers
- MTHFD1 (methylenetetrahydrofolate dehydrogenase, cyclohydrolase and formyltetrahydrofolate synthetase 1): score 0.30; CTD; 2 papers
- MTHFR (methylenetetrahydrofolate reductase): score 0.30; CTD; 1 papers
- NPY1R (neuropeptide Y receptor Y1): score 0.30; CTD; 1 papers
- PAX3 (paired box 3): score 0.30; CTD; 3 papers
- PRSS8 (serine protease 8): score 0.30; CTD; 1 papers
- PYY (peptide YY): score 0.30; CTD; 1 papers
- RRM1 (ribonucleotide reductase catalytic subunit M1): score 0.30; CTD; 1 papers
- CCL2 (C-C motif chemokine ligand 2): score 0.30; CTD; 0 papers
- SKI (SKI proto-oncogene): score 0.30; CTD; 1 papers
- TBXT (T-box transcription factor T): score 0.30; CTD; 0 papers
- ZIC2 (Zic family zinc finger 2): score 0.30; CTD; 1 papers
- SPINT2 (serine peptidase inhibitor, Kunitz type 2): score 0.30; CTD; 1 papers
- CECR2 (CECR2 histone acetyl-lysine reader): score 0.30; CTD; 1 papers
- GHRL (ghrelin and obestatin prepropeptide): score 0.30; CTD; 1 papers
- VANGL2 (VANGL planar cell polarity protein 2): score 0.30; CTD; 1 papers
- GRHL3 (grainyhead like transcription factor 3): score 0.30; CTD; 1 papers
- FUZ (fuzzy planar cell polarity protein): score 0.30; CTD; 0 papers
- VANGL1 (VANGL planar cell polarity protein 1): score 0.30; CTD; 2 papers
- ZIC5 (Zic family zinc finger 5): score 0.30; CTD; 1 papers

UMLS: C0080218
